Organism: Homo sapiens
Source: Alliance of Genome Resources disease annotations
Evidence codes: IAGP association of genotype and phenotype

Associated genes: implicated, IAGP (4):
- F2 (coagulation factor II, thrombin)
- MTHFR (methylenetetrahydrofolate reductase)
- HABP2 (hyaluronan binding protein 2)
- F13A1 (coagulation factor XIII A chain)

Disease: thrombophilia due to thrombin defect
A thrombophilia characterized by recurrent thrombophilia that has material basis in heterozygous mutation in F2 on chromosome 11p11.2.
Identifier: DOID:0111907
Synonyms: hyperprothrombinemia; prothrombin G20210a thrombophilia; prothrombin-related thrombophilia; prothrombin thrombophilia; THPH1; thrombophilia due to factor 2 defect
Parent terms: is a autosomal dominant disease; is a thrombophilia
